Organism: Candida albicans SC5314
Source: Candida Genome Database phenotype annotations

Genes whose perturbation gives this phenotype (2):
- GLN3 (nitrogen-responsive transcriptional regulator): null, homozygous diploid, classical genetics PMID:17950010
- NPR1 (serine/threonine protein kinase): null, homozygous diploid, classical genetics PMID:21278231

Phenotype: utilization of nitrogen source: decreased (ammonium)
Parent terms: is a utilization of nitrogen source: decreased
